mmu-miR-673-3p
Mus musculus, RegNetwork

Targets (160):
Ckb, Ankrd16, Thbs3, Upk3a, Kcnip4, Pgd, Zfp777, Mov10, Gckr, Tmem145, Lypd4, Gm6034, Klhdc2, Dppa3, Tcl1, Spns1, Srebf2, Chmp7, 2410022M11Rik, Gan, Arl4d, Tmem63b, Hsd11b1, Chpf2, Kif23,
Gtpbp3, Spaca6, Kcnk3, Notch2, Mypn, Egr3, Ppp2r5d, Nfix, Grik5, Chst7, Nhsl1, Isoc2b, Grin1, Unc5d, Kcnq4, Isx, Cpn1, Mcrip2, Ipo4, Abcf2, Scml4, Ap2a1, Zfp143, Pltp, Zfp385a,
Relch, Ly6f, Cpeb2, Cnih2, Loxl4, Got1, Pitpnc1, Dennd2d, Slc17a1, Rusc2, Ccp110, Abcg4, Rbm19, Raver1, Kcnh2, Insrr, Pakap, Nags, Phlpp2, Wbp1, Trappc6a, Cadps2, Trim8, Adgrb1, B4galt3,
Ctbp1, Ccdc92, Snai1, 4933409K07Rik, Mlst8, Semg1, Dchs1, Izumo4, Upf1, Zcchc17, Atp5pd, Sema6b, Rpl41, Rapgef3, BC003266, Arhgap27, Ctsf, Tgfb3, Mpz, Cmya5, Chd6, Upp1, Fank1, Stx8, Hsf5,
Wdr3, Engase, BC032203, Arid5a, Arap3, Mid1, Eng, Myog, Tlcd3b, Rab3il1, Nfkb2, Oas1h, Ypel3, Rarg, Sbno2, Plpp2, Kcnj12, Prpf40b, Nrxn2, Tyw1, Zdhhc5, Krt5, Pon2, Tfap4, Tmco5b,
Yeats4, Bpifb4, Vgf, Spen, Prepl, Lipg, Srsf5, Gpatch1, Map1a, Ubtd1, Ndor1, Fosl2, Ilk, Sugp2, Vsig8, Ppfibp2, Adgrb2, Uspl1, Lypd3, Rcc1, Ttbk1, Cab39, Wfdc3, Pla2g5, Rad9a,
Ccn5, Ccl3, Vstm2l, Borcs6, Dmp1, Ephb3, Xrra1, Tnp1, Inpp5j, Ppp2ca
